chr23 5225417 5232982
Gallus gallus, miEAA, miRBase Cluster precursor

microRNAs (2):
gga-mir-6637-2, gga-mir-6637-1
